Organism: Homo sapiens
Source: Human Phenotype Ontology gene annotations

Genes with this phenotype in their diseases (1):
- PRPS1 (phosphoribosyl pyrophosphate synthetase 1): Severe phosphoribosylpyrophosphate synthetase superactivity (ORPHA:411543, frequent); Mild phosphoribosylpyrophosphate synthetase superactivity (ORPHA:411536, frequent)

Further genes annotated to more specific terms (2):
UMPS, APRT

Phenotype: Crystalluria
The presence of crystals in the urine.
Identifier: HP:0020074
Parent terms: is a Abnormality of urine homeostasis
Child terms with annotated genes: Orotic acid crystalluria (1); 2,8-dihydroxyadenine crystalluria (1)
